Gene group: Mitochondrial complex v - f1 subunits (MCV-F1)
Species: Drosophila melanogaster
Database: FlyBase gene groups
Identifier: FBgg0000483
Parent terms: subgroup of Mitochondrial complex v subunits (MCV)
Child terms with annotated genes: Mitochondrial complex v - atp synthases (MCV-ATPS) (3); Mitochondrial complex v - central stalk (MCV-CS) (4)

Mitochondrial complex v - atp synthases (MCV-ATPS) (3):
- ATPsynbeta (ATP synthase, beta subunit)
- ATPsynbetaL (ATP synthase, beta subunit-like)
- blw (bellwether)

Mitochondrial complex v - central stalk (MCV-CS) (4):
ATPsyngamma, ATPsyndelta, sun, ATPsynepsilonL
